Organism: Homo sapiens
Source: miEAA, miRPathDB GO Biological process mature

microRNAs (1):
hsa-miR-628-5p

microRNA set: immune response-inhibiting signal transduction
